Organism: Rattus norvegicus
Source: Gene Ontology annotations
Aspect: biological process
Evidence codes: IEA electronic annotation

Genes annotated directly (1):
- Mad2l1 (mitotic arrest deficient 2 like 1): involved in, IEA

Further genes annotated to more specific terms (141):
Anapc11, Anapc15, Anapc5, Anapc7, Apc, Atm, Birc5, Bmp4, Bmp7, Bora, Btc, Bub1, Bub1b, Calr, Camk2b, Cav2, Ccdc8, Ccnb1, Cd28, Cdc20, Cdc42, Cdca2, Cdk11b, Cdk11bl1, Cdk5rap2,
Cenpe, Chek1, Cul3, Cul7, Cul9, Dazl, Dmrt1, Drd2, Drd3, Dusp1, Dync1li1, Edn1, Edn3, Egf, Eif4g3, Epgn, Ereg, Fbxo43, Fbxo5, Fbxw5, Fgf8, Fgfr2, Fgfr3, Fzr1, Gen1,
Gja1, Gpr3, Haspin, Hormad1, Hormad2, Hoxa13, Igf1, Igf1r, Igf2, Ik, Il1a, Il1b, Ins2, Insr, Khdc3, Klhl22, Knl1, Kntc1, L3mbtl1, Lcmt1, Lif, Lrp5, Mad1l1, Mad2l1bp, Meiosin,
Met, Mki67, Mos, Msx1, Msx2, Mtbp, Nanos2, Ndc80, Nfe2l1, Nme6, Npb, Npm2, Npr2, Nsmce2, Nup62, Nusap1, Obsl1, Ooep, Osm, Pde3a, Pdgfb, Pdgfrb, Pdxp, Pebp1, Phip,
Piwil2, Plcb1, Plk1, Prap1, Prdm9, Prkar1a, Prpf4b, Psma8, Rad1, Rad21, Rad51ap1, Rb1, Rcc1, Rps6ka2, Sh2b1, Sirt2, Ska1, Ska3, Smpd3, Spdl1, Sphk1, Stra8, Tex14, Tgfa, Tnf,
Tom1l1, Tom1l2, Tpr, Trip13, Ttk, Ube2b, Ube2c, Usp44, Wee2, Wnt4, Wnt5a, Xrcc3, Zfp207, Zw10, Zwilch, Zwint

GO term: regulation of nuclear division
Any process that modulates the frequency, rate or extent of nuclear division, the partitioning of the nucleus and its genetic information.
Identifier: GO:0051783
Parent terms: is a regulation of organelle organization
Regulates: regulates nuclear division
Child terms with annotated genes: regulation of mitotic nuclear division (108); regulation of meiotic nuclear division (40); negative regulation of nuclear division (45); positive regulation of nuclear division (67)
